# GOMF_POTASSIUM_ION_TRANSMEMBRANE_TRANSPORTER_ACTIVITY

Organism: Mus musculus
Source: MSigDB 2026.2.Mm, GO molecular function

potassium ion transmembrane transporter activity

Members (161):
Abcc8, Abcc9, Aqp1, Atp12a, Atp1a1, Atp1a2, Atp1a3, Atp1a4, Atp1b1, Atp1b2, Atp1b3, Atp4a, Atp4b, Ccdc51, Cnga2, Cpox, Fxyd4, Ghitm, Gria2, Grik1, Grik2, Grik3, Grik4, Grik5, Hcn1,
Hcn2, Hcn3, Hcn4, Kcna1, Kcna10, Kcna2, Kcna3, Kcna4, Kcna5, Kcna6, Kcna7, Kcnab1, Kcnab2, Kcnab3, Kcnb1, Kcnb2, Kcnc1, Kcnc2, Kcnc3, Kcnc4, Kcnd1, Kcnd2, Kcnd3, Kcne1, Kcne2,
Kcne3, Kcne4, Kcne5, Kcnf1, Kcng1, Kcng2, Kcng3, Kcng4, Kcnh1, Kcnh2, Kcnh3, Kcnh4, Kcnh5, Kcnh6, Kcnh7, Kcnh8, Kcnip2, Kcnj1, Kcnj10, Kcnj11, Kcnj12, Kcnj13, Kcnj14, Kcnj15, Kcnj16,
Kcnj2, Kcnj3, Kcnj4, Kcnj5, Kcnj6, Kcnj8, Kcnj9, Kcnk1, Kcnk10, Kcnk12, Kcnk13, Kcnk16, Kcnk18, Kcnk2, Kcnk3, Kcnk4, Kcnk5, Kcnk6, Kcnk7, Kcnk9, Kcnma1, Kcnmb1, Kcnmb2, Kcnmb3, Kcnmb4,
Kcnn1, Kcnn2, Kcnn3, Kcnn4, Kcnq1, Kcnq2, Kcnq3, Kcnq4, Kcnq5, Kcns1, Kcns2, Kcns3, Kcnt1, Kcnt2, Kcnu1, Kcnv1, Kcnv2, Letm1, Lrrc26, Lrrc38, Lrrc52, Lrrc55, Mcoln1, Mcoln3, P2rx7,
Pkd2, Pkd2l1, Scn2b, Slc12a1, Slc12a2, Slc12a3, Slc12a4, Slc12a5, Slc12a6, Slc12a7, Slc12a8, Slc12a9, Slc17a6, Slc17a7, Slc24a1, Slc24a2, Slc24a3, Slc24a4, Slc24a5, Slc9a1, Slc9a2, Slc9a3, Slc9a4, Slc9a5, Slc9a6,
Slc9a7, Slc9a8, Slc9a9, Slc9c1, Snap25, Tmco3, Tmem175, Tmem38a, Tmem38b, Tmem43, Trpm5

Exact source: GO:0015079
